Organism: Homo sapiens
Source: Harmonizome dataset HMDB Metabolites of Enzymes
Set type: metabolite
Association: protein-metabolite associations by manual literature curation
Measurement: association by literature curation

Genes (34):
- APOA1 (apolipoprotein A1)
- APOA4 (apolipoprotein A4)
- APOA5 (apolipoprotein A5)
- APOB (apolipoprotein B)
- APOC3 (apolipoprotein C3)
- APOE (apolipoprotein E)
- CD36 (CD36 molecule (CD36 blood group))
- CEL (carboxyl ester lipase)
- CES1 (carboxylesterase 1)
- CETP (cholesteryl ester transfer protein)
- CPT1A (carnitine palmitoyltransferase 1A)
- CPT1B (carnitine palmitoyltransferase 1B)
- CPT2 (carnitine palmitoyltransferase 2)
- DGAT1 (diacylglycerol O-acyltransferase 1)
- DGAT2 (diacylglycerol O-acyltransferase 2)
- LIPA (lipase A, lysosomal acid type)
- LIPC (lipase C, hepatic type)
- LIPE (lipase E, hormone sensitive type)
- LIPF (lipase F, gastric type)
- LIPG (lipase G, endothelial type)
- LPL (lipoprotein lipase)
- MGLL (monoglyceride lipase)
- MOGAT1 (monoacylglycerol O-acyltransferase 1)
- MOGAT2 (monoacylglycerol O-acyltransferase 2)
- MOGAT3 (monoacylglycerol O-acyltransferase 3)
- MTTP (microsomal triglyceride transfer protein)
- P4HB (prolyl 4-hydroxylase subunit beta)
- PLB1 (phospholipase B1)
- PNLIP (pancreatic lipase)
- PNLIPRP1 (pancreatic lipase related protein 1)
- PNLIPRP2 (pancreatic lipase related protein 2 (gene/pseudogene))
- PNPLA3 (patatin like domain 3, 1-acylglycerol-3-phosphate O-acyltransferase)
- PNPLA4 (patatin like domain 4, phospholipase and triacylglycerol lipase)
- SLC27A1 (solute carrier family 27 member 1)

Gene set: TG(15:0/24:1(15Z)/18:4(6Z,9Z,12Z,15Z))
Link: http://www.hmdb.ca/metabolites/HMDB43389
